Gene list: Betaxolol
Species: Homo sapiens
Database: Harmonizome dataset DrugBank Drug Targets
Description: A propanolamine that is 3-aminopropane-1,2-diol in which the hydrogen of the primary hydoxy is substituted by a 4-[2-(cyclopropylmethoxy)ethyl]phenyl group and one of the hydrogens attached to the amino group is substituted by isopropyl. It is a selective beta1-receptor blocker and is used in the treatment of glaucoma as well as hypertension, arrhythmias, and coronary heart disease. It is also used to reduce non-fatal cardiac events in patients with heart failure. (Chemical Entities of Biological Interest Ontology, CHEBI_3082)
Link: http://www.drugbank.ca/drugs/DB00195
Set type: drug
Association: protein-drug associations by manual literature curation
Measurement: association by literature curation

Genes (4):
ADRB1 ADRB2 CYP1A2 CYP2D6
